Gene list: PMC7646980 F10
Species: Homo sapiens
Database: Enrichr library PFOCR Pathways 2023
Study: PMC7646980
Set type: genes read from a pathway figure of a published paper
Resource: https://pfocr.wikipathways.org/

Genes (16):
SIGIRR, TNF, ECSIT, MYD88, TAB1, TOLLIP, IRAK2, MAPK1, TRAF6, MAPK3, TLR4, IRAK4, CD14, MAL, IRAK1, FOS
